microRNA set: CHOP-C/EBP complex (GO:0036488)
Species: Mus musculus
Database: miEAA, GO Annotations indirect mature

microRNAs (12):
mmu-miR-101a-3p, mmu-miR-101b-3p, mmu-miR-124-3p, mmu-miR-144-3p, mmu-miR-155-5p, mmu-miR-205-5p, mmu-miR-329-3p, mmu-miR-362-3p, mmu-miR-466i-3p, mmu-miR-466m-3p, mmu-miR-466o-3p, mmu-miR-690
